Organism: Homo sapiens
Source: Enrichr library CCLE Proteomics 2020
Set type: proteins with high abundance in a cell line or tissue by mass spectrometry
Resource: https://portals.broadinstitute.org/ccle

Genes (276):
KBTBD6, TDRD12, SPRYD3, FH, ISG20, ATP5PF, HTR2B, NCCRP1, TLK2, ATP5F1E, NDUFAF4, RPUSD3, REPS1, ZNF7, CCNL2, NR4A3, LMNB2, CCDC150, MT-ATP8, ZNF521, EML6, SNX3, HS1BP3, SLC7A1, EPOP,
SETDB2, SNX9, TRPV4, RNF168, KIAA1549L, FKBP1A, FADD, PHC2, POU4F1, SCARF1, LRCH3, MME, SEPTIN11, DCT, FNTA, PAEP, PLXNA4, DENND5B, SLC25A11, SMS, DUSP16, LYRM2, CA14, ZNF747, ZFYVE9,
SYCP1, CYP11A1, GTF2H1, UNK, DCDC1, GGA2, GGACT, AHCYL1, FDX2, HBG2, HLA-DQB2, BCAS3, MAD2L2, VPS26A, ATP6V1B1, GXYLT1, SMAD4, CDK11A, PWP1, ZNF24, SOX9, ALK, SNX19, NCKAP5, MPZ,
MLIP, CHCHD3, TIMMDC1, RMND5A, RBM3, DCHS1, NARS2, EIF4G3, SNX30, SPINK5, TUSC1, ENPP3, SDC3, ASGR2, TDRP, AKR7A2, MT-ND1, HECA, SAMTOR, GNA13, UBALD2, FBXL4, CST1, NLRP1, CEP95,
BIRC7, PIWIL2, TMEM176B, ZDHHC24, CNEP1R1, SET, PPFIA1, KATNBL1, LATS2, CROCC, PARD3B, LXN, ARHGEF17, DDX11, IDH3A, MUCL3, LIPE, GMPS, ST6GALNAC2, WDSUB1, SMYD1, CAPG, MAP6, THAP12, GFM1,
ZFTA, PUSL1, ASGR1, HNRNPA2B1, PLEKHG4, ALG10, CNPY2, FBXO44, CYCS, RAB32, PHLPP2, DPP7, NDUFB2, ATP6V1B2, PDSS1, ATP6V1A, CNTNAP2, TRIM63, DDX12P, AAMDC, TPPP, TFAP2A, GNPTG, LDB3, FBXO42,
CCDC106, ULK1, YEATS4, CEACAM1, COX7A2, CST4, RCHY1, DALRD3, ZFYVE16, LRMDA, BBS9, NDUFS8, SEPTIN9, ZNF354A, MGST3, NPHP4, IDH3B, PEBP1, ATP6V0A4, TYRP1, GSTO1, ZNF22, DAAM2, TBC1D16, ATP6V0D2,
WDR37, PDZRN3, SHC4, RNF2, DNAH3, TFE3, MACROD1, MTRF1L, MFSD12, ARAP1, TRIM4, HSPA12A, CTSK, RGS10, CAPRIN2, CABLES1, ATAD3A, KCNAB2, HPS4, CTTN, CLNS1A, SRSF5, QDPR, BACE2, NPL,
TBC1D7, ECHDC1, GSTP1, MLANA, FAM53B, GNB1L, VWA1, WBP2, PEF1, RNF169, WRNIP1, RCAN3, AKAP4, PLA2G12B, MIDN, DDX5, TSPAN10, TPRA1, MBLAC2, GNB1, PPP1R3F, SUMO2, TOLLIP, FAM193A, MYLK3,
NAB2, PLSCR1, FAHD1, RUBCNL, CYB561A3, SEMA6A, RASSF3, D2HGDH, RBP2, TMC7, MYL11, SLC45A2, PMEL, RANBP10, ACBD6, ATP6V1E1, ARNT2, CDK2, SRSF11, PSMA6, ATP6V1F, EDNRB, TRAK2, DUSP14, SSB,
PPP2R2D, CTBP2, SNRPD1, LDHB, LIMS2, NRF1, RIC8B, SINHCAF, DAZAP2, JAK2, PLEKHA5, SLC22A9, CDK3, RWDD3, SLC24A5, COX6A1, ADGRB1, NDUFAF3, SELENON, HNRNPF, ILKAP, SDHB, TNIP3, RLBP1, MBP,
TSLIG3B

Gene set: MEWO SKIN TenPx05
